Gene list: HP_CONGENITAL_PTOSIS
Species: Homo sapiens
Database: MSigDB 2026.2.Hs, Human Phenotype Ontology
Description: Congenital ptosis
Exact source: HP:0007970

Members (5):
- BRCC3 (BRCA1/BRCA2-containing complex subunit 3)
- WSB2 (WD repeat and SOCS box containing 2)
- TRIO (trio Rho guanine nucleotide exchange factor)
- IGF1 (insulin like growth factor 1)
- DNA2 (DNA replication helicase/nuclease 2)
